Set: Giant papillary conjunctivitis
Species: Homo sapiens
Database: Enrichr library Rare Diseases GeneRIF Gene Lists
Set type: genes associated with a disease
Resource: https://www.ncbi.nlm.nih.gov/gene/about-generif

Genes (54):
- ADAM33 (ADAM metallopeptidase domain 33)
- CCL20 (C-C motif chemokine ligand 20)
- CCL22 (C-C motif chemokine ligand 22)
- CCR1 (C-C motif chemokine receptor 1)
- CCR2 (C-C motif chemokine receptor 2)
- CCR3 (C-C motif chemokine receptor 3)
- CCR5 (C-C motif chemokine receptor 5)
- CCR7 (C-C motif chemokine receptor 7)
- CD14 (CD14 molecule)
- CLEC7A (C-type lectin domain containing 7A)
- CXCL10 (C-X-C motif chemokine ligand 10)
- CXCL11 (C-X-C motif chemokine ligand 11)
- FLG (filaggrin)
- FOXP3 (forkhead box P3)
- GH1 (growth hormone 1)
- HLA-DRB1 (major histocompatibility complex, class II, DR beta 1)
- HRH1 (histamine receptor H1)
- HRH4 (histamine receptor H4)
- IL12A (interleukin 12A)
- IL12B (interleukin 12B)
- IL13 (interleukin 13)
- IL17A (interleukin 17A)
- IL3 (interleukin 3)
- IL4 (interleukin 4)
- IL4R (interleukin 4 receptor)
- IL5RA (interleukin 5 receptor subunit alpha)
- IL6ST (interleukin 6 cytokine family signal transducer)
- LYN (LYN proto-oncogene, Src family tyrosine kinase)
- MS4A2 (membrane spanning 4-domains A2)
- MUC16 (mucin 16, cell surface associated)
- MUC5AC (mucin 5AC, oligomeric mucus/gel-forming)
- NGF (nerve growth factor)
- NOD2 (nucleotide binding oligomerization domain containing 2)
- NPSR1 (neuropeptide S receptor 1)
- PLA2G2A (phospholipase A2 group IIA)
- POSTN (periostin)
- RNASE3 (ribonuclease A family member 3)
- SMAD2 (SMAD family member 2)
- SOCS3 (suppressor of cytokine signaling 3)
- SOCS5 (suppressor of cytokine signaling 5)
- SPP1 (secreted phosphoprotein 1)
- TGFB1 (transforming growth factor beta 1)
- TLR2 (toll like receptor 2)
- TLR3 (toll like receptor 3)
- TLR4 (toll like receptor 4)
- TLR9 (toll like receptor 9)
- TMSB4X (thymosin beta 4 X-linked)
- TNC (tenascin C)
- TNFRSF4 (TNF receptor superfamily member 4)
- TNFSF10 (TNF superfamily member 10)
- TNFSF13B (TNF superfamily member 13b)
- TNFSF4 (TNF superfamily member 4)
- TSLP (thymic stromal lymphopoietin)
- XCR1 (X-C motif chemokine receptor 1)
